GO term: peptidyl-lysine monomethylation
Species: Gallus gallus
Database: Gene Ontology annotations
Description: The methylation of peptidyl-lysine to form peptidyl-N6-methyl-L-lysine.
Identifier: GO:0018026
Parent terms: is a peptidyl-lysine methylation
Aspect: biological process
Evidence codes: ISS sequence or structural similarity

Genes annotated directly (2):
- SETD6 (SET domain containing 6): involved in, ISS
- SMYD2 (SET and MYND domain containing 2): involved in, ISS
